Organism: Homo sapiens
Source: Enrichr library Virus-Host PPI P-HIPSTer 2020
Set type: human proteins that interact, or are predicted to interact, with a virus or viral protein
Resource: http://phipster.org/

Genes (24):
- GRB2 (growth factor receptor bound protein 2)
- ESR1 (estrogen receptor 1)
- APP (amyloid beta precursor protein)
- ELAVL1 (ELAV like RNA binding protein 1)
- ATM (ATM serine/threonine kinase)
- STAT1 (signal transducer and activator of transcription 1)
- SUMO2 (small ubiquitin like modifier 2)
- YWHAG (tyrosine 3-monooxygenase/tryptophan 5-monooxygenase activation protein gamma)
- YWHAH (tyrosine 3-monooxygenase/tryptophan 5-monooxygenase activation protein eta)
- YWHAZ (tyrosine 3-monooxygenase/tryptophan 5-monooxygenase activation protein zeta)
- B2M (beta-2-microglobulin)
- TARS1 (threonyl-tRNA synthetase 1)
- CDK2 (cyclin dependent kinase 2)
- ITGA4 (integrin subunit alpha 4)
- BRCA1 (BRCA1 DNA repair associated)
- YWHAQ (tyrosine 3-monooxygenase/tryptophan 5-monooxygenase activation protein theta)
- SRC (SRC proto-oncogene, non-receptor tyrosine kinase)
- CSNK2A1 (casein kinase 2 alpha 1)
- YWHAE (tyrosine 3-monooxygenase/tryptophan 5-monooxygenase activation protein epsilon)
- CTNNB1 (catenin beta 1)
- STAT3 (signal transducer and activator of transcription 3)
- YWHAB (tyrosine 3-monooxygenase/tryptophan 5-monooxygenase activation protein beta)
- EGFR (epidermal growth factor receptor)
- SFN (stratifin)

Gene list: Human betaherpesvirus 5 nuclear egress lamina protein (gene: UL53)
